Organism: Homo sapiens
Source: miEAA, GO Annotations indirect mature

microRNAs (14):
- hsa-miR-1-3p
- hsa-miR-1185-5p
- hsa-miR-1226-3p
- hsa-miR-149-5p
- hsa-miR-205-3p
- hsa-miR-3159
- hsa-miR-3185
- hsa-miR-3605-5p
- hsa-miR-3679-5p
- hsa-miR-4501
- hsa-miR-5007-3p
- hsa-miR-513a-5p
- hsa-miR-5197-3p
- hsa-miR-92b-5p

microRNA set: D-dopachrome decarboxylase activity (GO:0033981)
